Organism: Homo sapiens
Source: Enrichr library Elsevier Pathway Collection
Set type: genes taking part in a curated pathway
Resource: http://www.transgene.ru/disease-pathways/

Genes (99):
IL2, IGF1R, CCR6, EGFR, TLR4, MMP9, CD82, MMP2, IL17A, MYC, DCC, TNFSF13, BIRC5, GAST, TP53, CLDN1, MMP7, SRC, NTN1, ERBB2, GHR, VEGFC, CCND1, APC, IGF2,
TIAM1, GDF15, MIR21, LEP, SMAD4, VEGFA, BAX, IL6, JUN, MUTYH, FOXM1, PTP4A3, TNF, PTGS2, PLA2G2A, NOS2, FHIT, REG4, BRAF, SPP1, MLH1, INS, STAT3, CDX2, PRKCI,
TCF7L2, CXCL8, TGFBR2, MIF, PPARD, TGFB1, AXIN1, CD44, PTGER4, MMP3, MSH2, MMP1, MAPK1, HGF, FAS, AKT1, ABCB1, PTEN, MET, LTF, PTGS1, PF4, PMS2, TYMS, PAK1,
MTOR, MTHFR, PRKCB, SPARC, TNFSF10, MSH6, ESR2, CTNNB1, BCL2, PPARG, NTS, KRAS, MUC2, CDKN1A, PIK3CA, ADIPOQ, CXCR4, VDR, IGFBP7, PARP1, BCL2L1, CDH1, HIF1A, IGF1

Gene set: Proteins Involved in Colorectal Neoplasms
